basal ganglia cerebrovascular disease
Xenopus tropicalis, Alliance of Genome Resources disease annotations

A pathological condition caused by impaired blood flow in the basal regions of cerebral hemispheres (BASAL GANGLIA), such as INFARCTION; HEMORRHAGE; or ISCHEMIA in vessels of this brain region including the lateral lenticulostriate arteries. Primary clinical manifestations include involuntary movements (DYSKINESIAS) and muscle weakness (HEMIPARESIS).

Identifier: DOID:10991
Synonyms: Basal Ganglia Vascular Disease; basal ganglia vascular diseases; Lenticulostriate Vascular Disease; Lenticulostriate Vascular Diseases; Lenticulostriate Vasculopathies; Lenticulostriate Vasculopathy
Parent terms: is a cerebrovascular disease; is a basal ganglia disease
Evidence codes: IEA electronic annotation

Associated genes (1):
- gsn (gelsolin): marker via orthology, IEA based on GSN (Hsa)
